MPO Gene-Phenotype Associations
Organism: Mus musculus (genes given as human orthologs)
Source: Harmonizome
observed phenotypes of transgenic mice collected from mouse phenotyping studies

## ovary inflammation
Genes: AIRE, RELB

## adrenal gland hyperplasia
overdevelopment or increased size, usually due to a increased number of cells, of the endocrine glands located above the kidney and responsible for hormone and epinephrine secretion (Mammalian Phenotype Ontology, MP_0009078)
Genes: AIP, APC, BRCA2, CYP11B2

## small clitoris
Developmental hypoplasia of the clitoris. (Human Phenotype Ontology, HP_0000060)
Genes: CHD7, TP63

## absent chiasmata formation
during meiosis I there are no observable cross-over regions where nonsister chromatids of homologous chromosomes recombine with each other (Mammalian Phenotype Ontology, MP_0008967)
Genes: CCNB1IP1, EXO1

## prostate gland cysts
benign epithelial growths, often fluid-filled, within the gland in males that secretes part of the seminiferous fluid (Mammalian Phenotype Ontology, MP_0009737)
Genes: PDCD4, STAT5A

## abnormal limb mesenchyme morphology
any structural anomaly in the primordial embryonic connective tissue of the developing limbs, autopods and digits, consisting of mesenchymal cells supported in interlaminar jelly, that derive mostly from the mesoderm and contribute to limb connective tissue, bone and musculature in conjunction with myotome cells (Mammalian Phenotype Ontology, MP_0011261)
Genes: GREM1, OFD1, P4HA1, TCTN2, WDR19

## abnormal diastolic filling velocity
anomaly in the rate of fluid inflow to the heart during diastole compared to controls; usually measured in the left ventricle; altered filling velocity often contributes to various cardiovascular disorders (Mammalian Phenotype Ontology, MP_0004009)
Genes: COX6A2, TTN, XIRP2

## endometrium hypoplasia
underdevelopment or reduced size, usually due to a reduced number of cells, of the glandular mucous membrane lining of the uterine cavity that is hormonally responsive during the estrous/menstrual cycle and during pregnancy (Mammalian Phenotype Ontology, MP_0009091)
Genes: CSF1, CYP27B1

## abnormal spinal cord motor column morphology
any structural anomaly of the subclasses of motor neurons which are organized into longitudinally oriented columns that occupy distinct and, in some cases, discontinuous domains along the rostrocaudal axis of the spinal cord; motor neurons within a single column send their axons to a common peripheral target (Mammalian Phenotype Ontology, MP_0009685)
Genes: AFG3L2, GDNF, GFRA1

## thick apical ectodermal ridge
increase in the thickness of the multilayered ectodermal region at the tip of a limb bud necessary for the proper development of the underlying mesenchyme (Mammalian Phenotype Ontology, MP_0001678)
Genes: DKK1, GLI3, JAG2, LRP4

## decreased endolymph production
reduced synthesis of the fluid that is normally contained within the membranous labyrinth of the inner ear (Mammalian Phenotype Ontology, MP_0004887)
Genes: EFNB2

## abnormal adrenal gland development
aberrant formation or incomplete differentiation of the pair of endocrine glands located above the kidney that are responsible for steroid hormone secretion from the cortex and neurotransmitter (such as epinephrine and norepinephrine) secretion from the medulla (Mammalian Phenotype Ontology, MP_0013310)
Genes: FGFR2, WT1

## decreased t-helper 2 cell number
reduction in the number of the type of T-helper cell whose cytokine production promotes defense against extracellular parasites and humoral immune responses typical of allergy (Mammalian Phenotype Ontology, MP_0008091)
Genes: CHI3L1, EBI3, IL13, IL4R, NFATC2IP, STAT6

## decreased transitional stage t3 b cell number
reduced number of a type of a transitional stage B cell that expresses surface IgM and IgD, and CD62L; it is an anergic B cell that does not proliferate upon BCR signaling, is found in the spleen and lymph nodes, and has the phenotype surface IgM-positive, surface IgD-positive, CD21-positive, CD23-positive, and CD62L-positive (Mammalian Phenotype Ontology, MP_0010228)
Genes: ATP11C, SPPL2A

## hypoplastic trabecular meshwork
reduced size of the pore-like structure surrounding the entire circumference of the anterior chamber through which aqueous humor circulates (Mammalian Phenotype Ontology, MP_0004223)
Genes: BMP4, CYP1B1, FOXC1, FOXF2, LGR4, PRSS56

## ectopic pituitary gland
a pituitary gland located outside of its normal position (Mammalian Phenotype Ontology, MP_0013356)
Genes: HESX1

## decreased lymphatic vessel endothelial cell number
reduced number of the cells that line the lymphatic vessels (Mammalian Phenotype Ontology, MP_0010198)
Genes: CLEC1B, PROX1, SYK

## abnormal interleukin-3 secretion
anomaly in the production or release of a multilineage cell growth factor secreted by lymphocytes, epithelial cells and astrocytes which stimulates clonal proliferation and differentiation of various types of blood and tissue cells (Mammalian Phenotype Ontology, MP_0008695)
Genes: B2M, IL4, MEFV, NFATC2IP

## absent active-zone-anchored inner hair cell synaptic ribbon
absence or loss of the usually single synaptic ribbon, a characteristic osmiophilic, electron-dense structure to which synaptic vesicles are tethered at the active zone of the cochlear inner hair cell afferent synapse (Mammalian Phenotype Ontology, MP_0004563)
Genes: BSN, CACNA1D

## abnormal respiratory motile cilium number
anomaly in the number of the multiple epithelial tiny, motile hair-like projections, which have a variable arrangement of axonemal microtubules, contains molecular motors, and beat with a characteristic whip-like pattern that promote transport of fluids and other cells across the epithelium of the respiratory tract (Mammalian Phenotype Ontology, MP_0011051)
Genes: CBY1, FOXJ1

## ureteropelvic junction atresia
congenital absence or closure of the connection between the ureter and the renal pelvis (Mammalian Phenotype Ontology, MP_0011489)
Genes: AGTR2

## decreased keratohyalin granule size
reduced size of the irregularly shaped basophilic granules in the cells of the stratum granulosum of the epidermis that may play a role in keratinization and barrier function (Mammalian Phenotype Ontology, MP_0009607)
Genes: SLC27A4

## short gestation period
decrease in the average duration of a pregnancy (Mammalian Phenotype Ontology, MP_0002294)
Genes: CDKN1C, COMT

## abnormal urinary bladder weight
anomaly in the average weight of the distensible musculomembranous organ that serves to collect and store urine excreted by the kidneys compared to controls (Mammalian Phenotype Ontology, MP_0011798)
Genes: CALD1, HTR3A, SLC7A9

## abnormal hyoid bone greater horn morphology
any structural anomaly of the larger and more lateral of the paired processes on either side of the hyoid bone (Mammalian Phenotype Ontology, MP_0009913)
Genes: DLX5, HOXA3, MAFB, SIX1, ZIC3

## increased time of peak ischemic contracture
increased duration of time from normal necessary to achieve full irreversible contraction of the cardiac muscle in response to myocardial infarction (Mammalian Phenotype Ontology, MP_0003039)
Genes: VEGFB

## increased tibialis anterior weight
increase in the weight of the muscle of the shin that is responsible for dorsiflexion and inversion of the foot (Mammalian Phenotype Ontology, MP_0009427)
Genes: IGFBP3, MMP9, SGCB

## enlarged hair follicle melanin granules
increased size of the pigment particles located in the hair follicle (Mammalian Phenotype Ontology, MP_0005071)
Genes: LYST

## abnormal basal lamina morphology
any structural anomaly of the sheet of extracellular matrix characteristically situated under epithelial cells, around muscles, nerves, capillaries, and fat cells, and situated between these elements and the underlying or surrounding connective tissue (Mammalian Phenotype Ontology, MP_0004273)
Genes: CRIM1, LAMA2, LAMC2, RECK

## absent zygomatic bone
absence of the quadrilateral bone that forms the prominence of the cheek (Mammalian Phenotype Ontology, MP_0004467)
Genes: FOXI3, PDGFRA, POU3F3, PRRX1

